# embryonic skeletal joint development

Organism: Mus musculus
Source: Gene Ontology annotations
Aspect: biological process
Evidence codes: IGI genetic interaction; IMP mutant phenotype; ISO sequence orthology

The process, occurring during the embryonic phase, whose specific outcome is the progression of the skeletal joints over time, from formation to mature structure.

Genes annotated directly (5):
- Ext1 (exostosin glycosyltransferase 1): acts upstream of or within, IMP (part of ossification; part of bone growth) PMID:21185280; IMP PMID:21185280
- Ihh (Indian hedgehog): acts upstream of or within, IMP PMID:17191253
- Osr1 (odd-skipped related transcription factor 1): involved in, IGI with Osr2 PMID:21262216
- Osr2 (odd-skipped related 2): involved in, IGI with Osr1 PMID:21262216
- Slc2a10 (solute carrier family 2 (facilitated glucose transporter), member 10): acts upstream of or within, ISO

Further genes annotated to more specific terms (10):
Hoxa11, Hyal1, Nog, Shox2, Ctnnb1, Bmp4, Col2a1, Bmp7, Hoxc11, Hoxd11

Identifier: GO:0072498
Parent terms: is a embryonic skeletal system development
Child terms with annotated genes: embryonic skeletal joint morphogenesis (12)
